# arthritis, rheumatoid; lupus erythematosus, systemic; rheumatoid arthritis; systemic lupus erythematosus

Organism: Homo sapiens
Source: Harmonizome dataset GAD Gene-Disease Associations
Set type: disease
Association: gene-disease associations curated from genetic association studies
Measurement: genetic association by data aggregation from genome-wide association and other genetic association studies

disease cluster belonging to disease group immune (Genetic Association Database)

Genes (8):
ADRB3, MBL2, TNFAIP3, P2RX7, HLA-DQB1, HLA-DRB1, IL1R1, STAT4
